Organism: Homo sapiens
Source: Harmonizome dataset JASPAR Predicted Human Transcription Factor Targets 2025
Set type: transcription factor
Association: target gene-transcription factor associations predicted using known transcription factor binding site motifs
Measurement: association by computational motif search

Genes (2207):
H4C15 NCAPG2 H2AC11 OPN1MW3 RBM3 MX1 H3C7 SLC38A1 PPAN-P2RY11 RGS18 RNF138 TAF11L14 RGPD1 KLC3 LAMA4 SPACA4 TTLL8 TTBK1 IQCF5 ARSF SMIM21 PRSS23 OR8I2 SRRM5 BPY2B
BPY2 RNF7 CDH15 LDHD GPHRA TCEAL6 POC1B-GALNT4 PDE4A WDR64 CLDN14 ROPN1B ASMT TAS2R38 GRK2 IL3RA CHMP4B C1QTNF2 TEX53 SPDYE8 ACVRL1 NAPSA MRPL55 GAPDHS PKN1 POLG2
GOLGA6L7 MKRN2OS IL9R TMEM247 TMPRSS4 KRTAP4-5 OR8D4 NT5C1B-RDH14 SEPTIN7 PGAM4 RBL1 GYPE TRMT10A SNAP47 GKAP1 UGT2B15 OR5AN1 CEP95 RNASE12 COPS3 WASHC2A ISG20L2 SOAT2 GLT1D1 CASP7
GPR85 MAGEB6B HEPHL1 OR56A5 EMC10 MAGEB5 CELF3 ARSH HECA TLK1 ADNP2 ABCC2 CBY2 ADCK5 LRRN4CL CHRNB4 TCIM PMEL SMIM29 CSNK1G2 SCN3B PINX1 YTHDC2 LCE7A CAPZA3
PLCZ1 MTHFSD IPO5 C3AR1 RFX1 AKAP12 FCMR CRK KRT84 STMN4 DMTF1 EPX TOM1L1 LRRC74A PIGA NOBOX AKR1C1 PNPLA3 TFF3 SCYGR3 GOLGA6L4 SFTPA2 SLC2A11 ATF5 MFAP4
CHGA EIF5AL1 PPP1R15A FAM90A1 OR10K1 ANKRD37 CD69 NMBR VTA1 SCIMP APOL6 WBP2NL CHRNB3 TSSK1B IREB2 PSG8 ANXA8L1 MASP2 CEACAM16 NEDD9 NR5A2 GOLGA6L2 PDHX PSMD2 CLSTN1
SERPINA9 CDK5R1 CADPS ZNF713 COX8A OR4D5 STEAP1B OR1M1 MAGEB2 STK38L GFRA1 ECD ETDC GARIN1B CCRL2 SRGAP2 HRH4 GKN1 CXCR5 NUP35 MYH16 SLC35B3 OR4D6 CAPN11 WDR37
MVK NRBF2 NDUFB7 ELANE CNDP2 PSG5 HAT1 GOLGA6L6 GOLGA6L1 GOLGA6L24 GOLGA6L26 MTTP HNRNPCL4 RPS13 PRR23D2 OTUB2 TAS2R43 TAS2R31 EIF3I ZC2HC1B CSE1L PLPP6 SH2D2A MYOM1 CLEC1B
OR52R1 HLA-DQB2 ALPP AKAP14 ERP27 SELENOP LGALS9C FANCD2 TECPR2 CINP SNRPD2 WASHC2C YIPF2 TIMM29 MRPL19 AP1AR GCNT2 SEMA4B SMARCD1 EREG SF3B5 GADD45A SULT4A1 LPAR6 ZNF683
OR52B2 HINT3 ZNF24 SAXO5 TPSB2 TYRO3 GOLGA6D GOLGA6B TBATA GARIN5A KIRREL2 MCCC1 PSMA6 SPAG4 GPR3 CEACAM18 ADRA1B IL21R NLRP4 MFAP3L KRTAP4-2 SNCAIP CCN4 NAGPA SOSTDC1
CMIP ZNF367 PPIAL4E H3C13 ACOT4 TBC1D25 ETV2 ACTL7B GCDH CCER2 GNA15 LRRC8C-DT UFC1 STX12 IRGC LHFPL2 GPX4 IL32 CHEK2 CFH HAND1 FOXN1 ASB15 AMPD2 IFIT2
PTPRU CLEC2D PTRH2 GPX2 MAGEB6 DDX42 BRCA2 ZAR1L ZNF185 NPRL3 ZNF581 ZNF580 VPS37B CGB2 MICAL2 TRIM49D2 RLF TBC1D3I ANGEL1 TUNAR NLRC3 DMBT1 OR4C12 FETUB CSRNP3
WDR13 MARVELD1 OR52N5 OR2T7 KRTAP4-4 PRDX4 SPAM1 TCP11X2 TNNT2 HIPK1 ACTRT1 HAUS5 PRPS1L1 M6PR FAM90A23 FAM90A7 FAM90A12 FAM90A11 FAM90A24 FAM90A22 ATP9B GLT6D1 GSTT4 PLA2G4B SMR3B
ARG2 GJB4 PLPPR2 NSMF SLC23A1 CCZ1B OCIAD1 MRPS31 H1-7 STEEP1 PCDHGC4 GTPBP6 LIN28B OR51G2 POT1 DDX18 DNAH8 ZFHX3 RNF148 RAD23A ZNF227 TSHB ZNF547 TBX10 PI3
PLPP7 CWC27 FBN2 TRHDE VCF1 ADGRL3 SLC19A1 RAB43 TCF21 DDX60 COX7A1 LRTM3 OR6Q1 GABRR3 TNNI3 DLC1 IRF2-DT CYP2D7 LGMN HNF1A COLGALT1 CENPS-CORT PRAMEF13 APEX1 ZNF543
CCL4 ATAD1 C1QTNF1 UBE2S BPIFA3 MTMR9 LTN1 TNFSF8 MCM10 ASS1 SOCS4 MOGAT3 DAB2 SEC24C PRAMEF14 ACD PVRIG TLR4 SLC9B1 SNPH CHEK1 CHMP5 ITFG2 PLCL2 MSANTD3-TMEFF1
ATF7IP2 RNF20 OR5AP2 PXDNL OR2I1 REM1 DCDC2B WDR24 DUSP12 ATAD3B CALHM1 DUSP16 PDPR EVPLL PER1 RBPJ SNRPE GOLGA8Q IL27 YEATS4 OR5B17 LRCH4 DNPH1 SPANXN1 LAMB4
MPV17 TEX35 TSSK2 VIT NQO2 ATAD3A NSD1 NCKAP1L ZNF84 GDF15 LRRC31 SLC25A41 GTPBP1 BCAS2 OR51F1 SLC52A1 OSGEP FBF1 PLEKHM2 COQ9 CIAPIN1 GIT2 ISY1-RAB43 HTR3A KIR3DL3
SLC29A4 SLC9A1 PHC1 GPR75-ASB3 SERPINF1 GREP1 LRRK2 TWF1 ZC3HAV1 AQP12A STON1-GTF2A1L RUNX1 CELA2B OR6M1 IFT81 RPP30 CD8A TMEM92 CFAP144 CNIH2 ST18 GCSAML TMED6 SPMIP1 PPP2R3B
TINAGL1 CYP3A7-CYP3A51P ELSPBP1 RNASE7 TRPV2 RFPL4AL1 SPTBN5 SORBS1 CHAMP1 TSPAN18 PRPF18 TRIM26 PGK1 KCNF1 CEBPZOS MOCOS THUMPD3 PLG ASPSCR1 LELP1 TSR2 IL6 HJV KRTAP23-1 LCE3B
GTF2I THEM4 IGSF8 UBIAD1 LRRC18 ATP10B DMAC2 RAB11FIP3 OR10G8 NFKBIZ CRISP3 GRHL3 ATP5F1D OR4C13 INO80C WSCD1 JOSD1 KRTAP5-11 OR5D16 PCDHA1 ASB2 INSL5 POTEB3 MYZAP CD300LB
PEF1 VIPR1 OR10A6 MORN4 OR2T5 POLR1D TAF1L NINJ2 PACRGL KRT14 VXN MROH5 TAF11L2 GABARAPL1 PLGLB2 TAF11L7 DPEP2 CERCAM NOC4L TJP3 ESYT2 MMAB MOGAT1 FZR1 RSPO1
ABCE1 IDI1 OR13C3 TNS4 CEP295NL PIMREG TTK FAHD2A CCNT1 BTG2 RIPK1 KRTAP12-4 SEC14L2 FSTL5 GIPC3 TXNDC8 MT1A TG CPA4 PRAMEF11 LOXL2 PGAP1 BCCIP MEX3C DACT2
MLLT11 ISCA1 COQ8B MMP1 PSG7 GZMB CYP2A6 OR14A2 SMIM23 POLK ZNF146 PHOSPHO2 KLHL23 CFAP210 GOLGA6L9 SFTPB RETN H2BC4 MC2R ZNF630 CPAMD8 ENAM CNOT6 WIPF2 FGD2
SEC14L6 SLPI IL3 N4BP1 CD22 CCL4L2 MIURF UGT1A8 MTPAP CEMP1 CUL4A PCNP UHRF1 ARRDC5 SLC12A5 MRPS7 TCEAL2 TRIM29 FAM81B UQCRB SND1 SLC51B WARS2 NUTM2F FMO4
NAT8 GET1 SCYGR2 INTS6 BMP4 KCNJ18 PELI2 DPAGT1 SIRPA GPR75 COLEC10 WDR73 SIGLEC12 PCSK9 PCDHGB7 LDLR IKZF4 GBP5 SLC51A ZDHHC19 BBS2 PLA2G4E PHGDH SYT12 MRPL33
NPRL2 PHF20 RNF224 PLEKHM1 TMC2 FAM149B1 ADAMTS13 SPINK7 STX18 HEXA SFT2D3 CDHR5 PCSK2 KIRREL1 NLRP8 MYBPC3 VCL ADH7 GOLGA8G SPAG5 IFT88 ARL13A LIPK PPP1R14D APBB3
SLC35A4 FERMT1 OPRM1 GRAMD2B SLC38A7 LOC107985101 SUCLG1 CRPPA SPANXA2 NPTX2 ACKR5 ROCK2 FGL2 SBK2 NDNF ZFP42 CACNA1F ARL17B OBSCN RAB3IL1 THSD4 MRAP2 EGFL6 PSKH1 SPATA31D4
SPATA31D3 SYCE3 CABP5 LRRC25 MUC3B CLTC OR10X1 F2RL3 PQBP1 PCNX4 CAV2 IPCEF1 MTMR6 PSMD8 SDHC MAEA CPNE2 DOC2A CYGB APBB1IP TCEAL7 APLP2 TBC1D26 GML RPL3L
CENPH ENTPD6 ZNF700 RXFP1 PRKCSH MDM4 IQCK PTPN22 DIDO1 STK4 GK SOS1 CD86 METTL13 PLD4 SPANXB1 PKNOX2 RBMXL3 SACK1C CCL17 ITIH3 SMIM26 RPS27A RPS3A TMEM252
IGF2 APCS TEDDM1 LCA5 FAM170A MAP4K2 TSLP ELOVL5 BBS7 PPM1A SCP2D1 LSMEM1 PPIAL4G FAM186A PPIAL4H ITGA6 SPATA31H1 PLAT ACTR1B DUSP8 ZNF365 KCTD18 IL22RA2 CCL8 KRTAP1-4
ZNRF4 PPP1R2C VASP PURB ZC3H4 SYNGAP1 FKBP2 NEK9 EBF4 TTC24 FAM151A NLRP1 GTF2H2C HSD3B7 TMC1 SMIM31 GTF3C1 FHL5 MARCHF2 SOFU1 SGSM3 EEF1AKMT3 ZNF793 SLITRK6 SOAT1
HSFY1 SLC38A3 AOC2 KLF9 OARD1 PLVAP BNIP3L GCC1 ZNF660 HAUS2 PGAP2 LRRC57 COL4A2 IGF1 UFSP2 CFAP96 TTYH1 SPMAP1 CYLC2 CPLX4 VAC14 CPNE8 TCEAL1 CFTR CYBRD1
LSM11 IGFN1 ACTL7A NUGGC GLYATL1 CTAGE8 HCAR3 HCAR2 STX7 ARHGAP42 SPATA2 SLC16A4 NLRP2B IL38 COL28A1 BMP10 CHCHD5 KCNK18 ANP32D PPIAL4D ADAMDEC1 SAMD8 ASB8 DDX10 PDE7A
RPLP0 RNF44 CXCL10 DNASE2B GNG10 POC5 ZNF587 CD200R1L EXD3 ZBTB21 NEDD1 MTURN OR4E2 AASDH POU2F3 SASH3 RALGAPA1 TMEM39A SIRT4 SPCS1 DEFB134 KCTD4 POLR1H OR10H5 AHCYL1
MMP13 FAM187B BOLA1 ZNF501 SH2D4B KRTAP9-9 ZBTB37 ZNG1B CDC42 WDTC1 HOPX TGIF2LX FAM107A RD3L PCDHA3 KRTAP9-1 ZNF831 H2AP HMBOX1 FDXACB1 DMRT2 SMCO3 RAB33B ZNF445 SLC35C1
PCDHA6 OTUD7A MXD3 ZNF138 HERC6 P3H3 CCT8L2 CASP8 KCNJ6 PSMC1 PDCD1LG2 MUC20 TMEM233 HTR3D IFITM2 IKBKB PRIM2 TSPY10 PRPF38B CAMK2B PLIN2 AMDHD2 NIPSNAP3B GIMAP5 WFDC3
DNTTIP1 CCDC148 CTDNEP1 NUP133 SULT1C4 DUSP22 PRR5L MAGEA3 ARGFX CCNY CDC5L SERPINA2 DPEP2NB COA6 PP2D1 CCDC200 SOX4 FRS2 GALP ZNF184 OR5AK2 PIDD1 FUS ZNF511 COQ8A
CHRNA4 GNRH1 THRAP3 SPATA7 OGT UBAP1 BAAT FSCN1 GPR148 CASD1 CDK16 PGAP4 SLC25A33 MORN3 LRRC53 CREB3L4 UBN2 CSDC2 ICE2 TMF1 ATP6AP2 NPPC ANO7 SF3A3 ST3GAL5
UEVLD MISFA COPS5 ITPRIPL1 OR2T6 NDRG4 SYTL3 TSPYL6 IL36R EID3 ZNF157 SLC35D4 SIRPG ARL4D STXBP3 HMBS PTGES3L-AARSD1 PTGES3L RUNDC1 GARIN1A INO80 FILIP1 ZUP1 SLC35F5 SLC35G4
IFNL1 IGFL1 PRAMEF2 BSND ITIH4 HOXC10 SLC22A2 NMRK2 ST3GAL6 JUN LTA GIMAP8 VSTM1 FMNL1 KRTAP6-3 ANAPC11 DDX19A ADAP1 OR13A1 TSPAN6 ZC2HC1A ZYG11B S100Z FZD9 BBC3
RBL2 CST9L TAS1R1 TMEM120B C1QBP SHBG CFHR4 IGFBP2 KCNV2 KCNJ16 CFAP107 SEC14L3 KRTAP19-3 OR6B2 CACHD1 NDUFA7 FLRT3 ADIPOR2 TAS2R50 SGCA RDH8 FAM24A PANX3 MROH7 PDK2
TELO2 DGAT2 TKTL2 GPR15LG STK31 TRIM49 TRMT9B ZCCHC18 PROC JPH2 ZNF723 PROX1 ZNF658 ITGB5 SH2D1B TRMU B3GNT6 SNORC CCDC88B FABP3 RERE KLHDC8B SPNS1 SRFBP1 KLHDC7B
SLC38A8 ZNF3 PALS1 BZW2 SIGLEC8 LRRC72 PCDHGB1 PSG4 CHRFAM7A OR2V2 FATE1 HUNK IL36B SLC25A42 CT83 TMPRSS13 GPS1 USP30 SLMAP IFI44L OR52I2 CST9 NPEPPS C1D STK26
CLPTM1 RASL10B KRTAP13-2 INSIG1 RAD17 ARHGEF10 EPAS1 HFE COPS7A SDC2 PLET1 OR6S1 POLI SLC16A1 OR51B4 TMPRSS11B CDH19 MED30 IAH1 GOLGA6L25 IGSF23 CD83 DOK1 OR8K3 SRP19
HHIPL2 OR2L13 ZNF736 TAFAZZIN OR8H3 KRTAP9-2 MSTN MSH2 TRIM38 RGS7BP WDR26 FLYWCH1 CAND1 SH2D4A SERPINB7 PSTPIP2 TEX29 ZC3H7B TMEM67 GPR18 TP53I11 ZNF268 GPX3 LY6S-AS1 GDI2
PYHIN1 TMIGD3 IL17F CCN5 THBS2 AASDHPPT OR9Q1 SNX32 FABP6 KIR2DL4 RFPL4A OR6C70 COX4I1 TSPAN16 RBP3 OR51A2 ALPG DOK7 RESP18 LSM6 A1BG IFT56 DEFB1 SLC5A11 KBTBD8
OR1L3 BCL2L15 CRIPTO3 ANKAR HTR2A PAEP SPANXN4 FAM209B ADIRF CEMIP2 TRIM6-TRIM34 MTMR2 RPL4 SLC25A45 CLCA1 KCNA10 GKN2 OR5B21 NEURL4 DEFB125 RIPOR1 PM20D1 HEPH DEFB105A SLC17A2
RPAIN LIPJ KRTAP1-5 SBSN PNOC EHBP1 C5AR1 TMEM225 ALPK2 DUSP28 ELMO2 DYNLT2B OR7G1 OR2T35 OR6T1 TTC13 ARV1 CNKSR1 OR10G7 PLAAT4 SIGLEC16 ZNF582 MINDY4 LRRFIP2 CES2
TMPRSS2 CIAO2B TGFB2 CPLX2 LPGAT1 HGS PCDHA8 OAZ3 ANKRD44 SLC18A2 RIOX2 IGFL4 BDKRB1 PCDHGA8 REPIN1 SIX3 OR52A1 PLA2G12B GLYAT CHUK USP32 KLHDC7A ACSS3 GARIN2 XIRP2
MINPP1 GUCA1ANB-GUCA1A COX7A2 PLEKHG4 KLRC3 OR13C5 OR51E1 NFKBID EIF3G ATP6V0E2 TFEC KRTAP19-1 OR4M2B TIMM17A AKR1E2 ATP2C1 E2F5 ZNF284 NFKBIL1 NAP1L3 FAM133A SOHLH1 KRTAP19-6 NANOGNB C1QB
GABRQ TXNDC15 DEFA5 DCANP1 TADA1 CEP350 P2RX1 OGDH RRP1B DCAF6 CCL3L3 NOX4 OR1J1 NFASC ATPAF1 JADE1 SPEM1 PTPRCAP MTARC1 CMC4 PRH2 TAF11L13 TAF11L6 TAF11L3 TAF11L4
ALG10B RBM23 STARD3NL CIMAP2 SPNS3 KRT81 BRAF FAM220A SMIM10L3 IRGQ MAGEA1 SPATA24 NOLC1 FOXD3 SEBOX PXMP2 OXSR1 UBQLN3 IZUMO2 PPFIA3 PLPPR4 TIPRL KIF15 SEPTIN2 OXCT2
DDX51 MYCBPAP EMP3 MAGIX RD3 AKIRIN1 UBQLNL BIRC2 SLC9A7 NLRP11 SLC35B1 CENPW COX6B1 SLC45A1 SLC25A37 CMTR1 RNF103-CHMP3 KIAA1217 IYD AVEN VAPB DNPEP GBX1 ZNRD2 DLX6
TM9SF4 ADAT1 DUS1L PNPLA4 ZNF593 SLC7A6 AIRE MLST8 C1QTNF5 JUND SPDYE11 MAPRE1 SPDYE12 ARHGAP33 RAMP2 SPDYE17 SIAH3 LDHA GPATCH2L RELL1 SCYGR10 BEND6 COQ2 SLC61A1 DENND1C
ORAI2 VPS72 SYNDIG1L PLK4 ZNF669 SORCS2 FAM236C SMIM44 TBC1D3G DUT-AS1 LSM2 KLK13 PRAMEF1 PANO1 LOC124905743 AKR1D1 CEP70 AIG1 DNAJB5 GMNN ABCC1 VPREB1 FFAR2 COL26A1 PSMC2
DZIP3 CD200 SLC22A7 CHIT1 POLE4 ASIC4 DCAF15 PRDX1 CLN5 ZNF761 NTMT1 AOAH NFAT5 NTNG2 FANCG SPDYE16 OTUD6A LHFPL7 PINK1 PHEX PPT1 INSL6 APOA5 TAF11L12 ZNF69
SHOC1 CFAP73 ZNF492 GTF2H4 MRPS35 OR51Q1 KLRC1 HUS1B OR1N2 GPRC6A SYT15 SLC26A7 BRAT1 NDUFAF1 FAM229A ZBTB43 GAL3ST4 NSFL1C SNAPC5 NFKBIB BLTP3B OR11H2 TNS2 ATG9B RAB3GAP1
CDK5RAP2 CCDC27 TICAM1 ZNF19 NPIPB15 DISP1 CA5A AP2M1 OR2S2 ZNF354A TBC1D3K P2RY1 OR1S2 RPS6KL1 PHOX2B PRAMEF4 OR2T4 HIRIP3 EXOSC8 CTSW F7 UNC13D SPAG11A SERPINB2 VIL1
UNG GPR119 ILF2 CCM2L OR51T1 OSBPL6 ZNF510 LBHD1 ACKR4 WDR77 DNAJA1 APTX TMEM51 TEX13D PRM3 MRPL49 FAU USP47 SERINC3 CSF2RB ENG POM121L12 SLC47A2 ABRAXAS2 SLC71A2
HKDC1 CFAP141 MAGEA12 CSAG1 LTB4R2 POPDC2 PITPNM1 UNC119B PEX2 FCGR2B VGLL1 DNASE1L2 SQOR JPH3 PARK7 NRN1 MYO1B SIDT1 FEM1B GOLGA8T GOLGA8N GOLGA8H GOLGA8J MAGEA2B PRKN
IQCF6 SLC28A2 SEMA3E IQGAP1 HAPLN1 ACSL5 RASGRP3 XAGE1A AHR SLC11A1 PMS1 ORMDL1 MS4A6E NTMT2 MTCL3 TARP VSIG2 TOR3A MAGEA4 ARMC12 ACER2 IBSP ASB4 CUBN TMEM236
TEK CRADD NR2E3 ADRA2A PVALB LYPD6B TRAK1 MTCL1 SLC22A10 EEF1AKMT4-ECE2 ZNF263 EIF2S3B CDHR2 TGIF1 SRPX2 SETD1A NIPSNAP3A CD81 KPRP STK36 RNF25 ATP23 METTL14 CASP12 OR10Q1
OR5M11 CCL27 RNF212B RAPGEF6 FHAD1 NRBP1 LTBP4 CATSPER3 TDRD5 LY96 SLC25A52 VPS26A TRIM69 DNAJC5 NDFIP1 OR10G4 FBL HDLBP GABRD MATN1 EGFL8 CDK2AP2 BLTP1 GLYCTK KLK1
CCT2 SLC3A1 ZNF80 HSD17B12 OR10T2 TAS2R13 AMZ1 TGFBR3 CETP LGALS3 BAZ2A TTLL7 SKA1 PRRX2 OAT ATP5PB MTMR12 CHADL APOC2 EHD3 CAPN14 PCED1B GUK1 COX7B2 LGALSL
KRTAP6-2 HORMAD2 CDK1 GPR37L1 SLC4A3 PDE4C SCOC USP17L30 USP17L28 USP17L22 USP17L23 USP17L20 USP17L5 USP17L29 USP17L26 USP17L27 USP17L24 USP17L25 USP17L15 USP17L13 PCMTD2 NAGK OR5AS1 IGFL2 UBA5
CTR9 MS4A1 DRD3 SLC5A9 PRELID1 RAB24 WDR74 FARSA KIAA1614 SLAMF9 MANBA DBH POMGNT1 DEPTOR PPIP5K2 SLC36A2 ATP7A MAPK1IP1L RPL19 TIFAB KLK6 RNASE1 DNAJC10 ITGA2B TBCCD1
GDPD2 MLF2 TMPRSS6 GEMIN8 JAGN1 PACRG LGI2 INHBE HVCN1 UGT1A4 UGT1A5 UGT1A3 HSD17B1 PCDHGB4 NR1H3 HERPUD2 POLA1 RSL24D1 ITIH6 DCLK1 LYG1 NPAP1 RBP4 FAM234B SLC10A6
ZNF512 DAND5 CRYBB2 RHAG KRTAP21-3 PKHD1L1 LY6G6F OR6C65 PNRC2 GJD3 OR2D2 SPDYE3 RPRD2 TCHHL1 MASP1 CYP2A7 TEX36 OR10R2 COL10A1 MRPL13 FOXC1 PDE6D FRMD7 FASTKD4 TEF
OR8J2 CFAP161 OR2C3 MYOZ3 POLR1B NPIPB12 ABHD6 RIPPLY1 OR14A16 FPGS RBM44 NACA UBE2Z CLDN2 TMPRSS11E DEFB128 SETD4 EXOC3L1 NBPF19 ABHD4 IGSF9 SGCG PYDC2 MGAM2 ERMP1
GRAMD1C ARHGEF28 INPP5D KRTAP5-10 KRI1 HAL PI15 ASCL4 ADAMTS14 UBE2I NCOA4 PRDM9 TAS2R4 TAAR5 STAP1 POGK CYP3A4 XPR1 NARS1 PLA2G4A PARP10 CYP21A2 PGAP6 HIGD2B BBS4
NLRX1 TXNDC2 NRDC OR5L1 CIB3 IMPG1 CIBAR1 RPS7 KLHL38 MRPL42 BCL7B CHST2 PSAPL1 GRK7 OR2J3 KIFC3 MEPCE LEPROTL1 ARMS2 CCNYL1B ZNF286A MILR1 KRT75 CXCL11 PI4K2A
ERCC6L2 LRIT2 PDIA6 KRT6B KRT6C KRT6A FCAR HSP90AB1 TCN1 CELA2A METTL23 TMEM91 DAW1 RIMOC1 RHBDD2 CNPY1 YIPF6 KRTAP3-1 CCDC87 CCS MUC21 WDR18 EVX2 AMPH LTB
RHOD MIA SPADH CNTNAP3B RAB36 CGB5 PRR30 POU3F3 DCAF10 MAP10 MTNR1B CATIP TAF6 STMP1 TSPAN32 NEUROG1 VWF PCDHB2 BCAS1 HDAC7 PDZRN4 SELENOV RABL2A CDRT15 CMTM2
PALLD NYX MPZ SELE LYZL2 GIMD1 ZNF175 HAO1 GAD1 CCDC43 REEP2 KRABD4 MRNIP FMNL1-AS1 DEFB135 SPINT4 HSH2D VN1R4 FCER1G GUSB FKBP10 P3H4 KRTAP5-2 KRTAP21-2 HPGDS
DHRS7C TMEM178A MTMR1 NAGA CYP7A1 FTO GAS2L3 HAO2 GYPB PROK1 OR56B1 RAB9B TYRP1 TLR3 SH2D3C FOXK2 PSG3 PSG11 SKP1 UTY DEPDC1 RCHY1 CDH20 ZNF506 SPATA31D1
DIO2 SYNGR2 ANKRD60 LIMS1 ZNF234 OR7D2 MXRA8 YTHDF3 ENTHD1 ECRG4 CEACAM8 GM2A ZNF606-AS1 COMMD10 FGFR4 PALD1 SPATS2 PTMS TM2D1 LHFPL5 ZMYM4 TMEM263 NIPSNAP2 APBB1 USP8
STARD4 TRPC1 COQ6 PRAMEF20 ZXDC KCTD2 BTBD1 CEP164 PCID2 REG1A PNPLA2 TEX44 ZNF439 PPP1R10 ILRUN RIOX1 WDR12 NBEAL1 SLC6A18 CHCHD2 TAMALIN SLFN14 CXCL2 ICA1 TMEM89
DEPDC7 SLC1A6 PLCD4 IRF1 OR6F1 POLR1A DRAXIN DYNLL2 SMN2 SMN1 RAB41 OR13F1 PF4V1 MICALL2 MCL1 CLPP UTS2R HDAC11 TRUB1 CCNB1IP1 CTRL KIFAP3 SYS1 IP6K3 TPST1
DLX2 MARK3 OR1L6 PSMA7 THEMIS2 ANG UNC45B TSPAN5 CROCC RBM28 TINAG ABCG4 RPS24 RNF182 KIAA0319L TOM1 PBX1 PCDHA13 MAGEA6 CCNG1 MGAM ETF1 C2CD5 SMC5 GOLGA8S
GOLGA8F TAS2R5 BGN CWF19L1 SLC24A5 PORCN DPP6 CCL14 LILRA6 TNNT1 SYCE2 MYBPH IL6ST UROS PRAP1 GABARAP UGT1A9 ZNF418 STRC GTPBP10 RAB3D PKNOX1 PKMYT1 ZNF814 HEXIM2
TGFB1I1 ADAM30 CAMK4 EIF1 OTUD1 ANAPC16 FUT2 DHX35 MRPL18 TCP1 ELOF1 GPR55 RAB7B GOLGA6A ALLC UBE2V1 NOM1 UGT1A7 DEFA4 SLC4A2 PRODH ANKRD40CL CD160 KPNA7 EDDM3B
SLC46A1 TPRX2 NPHP1 ERLIN2 HYLS1 PRRG4 ITPR3 OR13H1 MAGEA2 TTC29 HSFX2 CBFA2T3 LOC101928965 ASTL CST8 PCOLCE ETNK1 ANXA10 RIMKLB AGAP6 ZFP2 APH1B GOLGA6L10 VEGFD P2RX3
BPTF TMOD1 NCF4 CDK20 EVX1 PDCD1 CRYZL1 PCDH8 REG1B PODN KRTAP5-7 STOML3 DHDDS TP53AIP1 PANK2 SLC11A2 UGT2B28 MAPK4 MRPL10 LRRC46 HIP1R MAP3K19 LCAT SC5D METTL25B
COX8C NOTO TMEM221 RTL6 LRRC37A2 UCP3 ANKRD13A SUPV3L1 LIFR GK2 CRYBB1 SBDS HSFX4 DHX34 LCN2 C4BPA ACBD6 ULBP2 MZB1 SLC3A2 FCN2 PAPLN RBAK-RBAKDN CLCA2 TMEM14A
EYA3 CPPED1 OR2W3 DEPDC5 PYY POLR3A APOD NAGS SULT1A4 HSPB3 ZNF226 GOLGA8R GOLGA8O CDK14 MCM9 RAPGEF3 CSRP1 SLC10A3 PEA15 RPUSD2 SMCO1 LORICRIN ZNF514 CSTB TEX54
GOLGA8K SSR1 PMVK UBL4B CITED4 CDC42SE2 GAS2L1 FCGR2C ATP4B RAD51 MYL3 SUPT3H FOXS1 TMEM259 MPZL1 H2AC19 GOSR2 ZBTB38 CT45A8 PHAF1 PLEKHO2 B9D2 SPEM3 FCRL4 PRB4
UBC MOBP MYL12B LINC02268 PRB3 KLHDC2 D2HGDH GNAI2 OR9H1 RPLP2 CCDC159 NBPF4 IL12RB1 PES1 MYOF MSANTD5 DDOST PERM1 SPRR5 SYTL1 PTPN4 KRT25 UBALD2 LACTBL1 B3GALT5
LMOD3 TSPAN2 CPHXL KHDRBS3 ENPP6 CDCA4 CACNB3

Set: CREB1
cAMP responsive element binding protein 1. This gene encodes a transcription factor that is a member of the leucine zipper family of DNA binding proteins. This protein binds as a homodimer to the cAMP-responsive element, an octameric palindrome. The protein is phosphorylated by several protein kinases, and induces transcription of genes in response to hormonal stimulation of the cAMP pathway. Alternate splicing of this gene results in two transcript variants encoding different isoforms. [provided by RefSeq, Jul 2008] (NCBI Entrez Gene Database, 1385)
Link: https://ncbi.nlm.nih.gov/gene/1385
